Asthma
Homo sapiens, Enrichr library DisGeNET

Set type: genes associated with a disease
Resource: https://www.disgenet.org

Genes (1311):
RNF19A, CXCL8, PTAFR, TMEM18, BRD8, FMR1, PON1, PLA2G1B, GAB1, ST13, PLAU, IL1A, H4C6, BBS1, GGT2P, PSMD7, STATH, CYP27A1, SLC17A5, LRRC32, SIGLEC1, TRPM8, CTLA4, SLC26A4, MAPK3,
CCL28, CUX1, B3GAT1, MMP1, ADGRA1, ZNF432, TLR3, PPP1R12A, SIRT1, JUNB, FCGR2B, SDCCAG8, IL12A, EDNRA, D2HGDH, SLC39A2, ICOSLG, UCN, IL2, CSF3, TUBB4B, MICB, PDE4A, CRHR2, PLG,
HLA-A, SLC30A5, IDS, ICAM1, WNK1, SLC52A2, KCNMB1, CCN4, CRTAM, GPX3, TRBV20OR9-2, ISYNA1, LINC01193, TNFRSF14, HLA-C, VCAM1, PEX5, RECK, POTEF, KLK3, PTGER1, CREB1, IL37, PRMT1, CTNNA3,
PLAUR, GSDMA, LPIN2, CHRM3, GATA1, SMAD3, BGLAP, ERO1B, SDF4, ICOS, ZMYM2, HSPB6, CCL17, PTPN22, SLC7A2, ORMDL3, SDC4, BDNF, SAGE1, ISG20, NBR1, GAS6, PARP1, COL4A3, PTPN2,
CDR3, TBX21, TNFRSF8, BNC2, TNFRSF9, HACD1, CXCL9, NTRK1, OXT, TSPO, CHML, GORASP1, CYP11A1, CIB1, TAMALIN, IL12RB1, HDAC2, PVT1, TNFSF4, IRAK1, PNN, TP63, CNGB1, PRNP, PPP2CA,
TNFSF14, MLLT3, IL20, CCL24, TAP2, OSM, ACSL3, IL3, CYSLTR2, RAMP1, PTGDS, SMN2, VLDLR, IL13RA1, SIGLEC8, VNN1, COX5A, CCR5, SOD1, LRRN2, IFNA1, CCNT2-AS1, DNAH5, HAVCR2, MMEL1,
ALOX5, DYM, SNORA73B, CYP2B6, STAT6, MYLK, HP, COMMD10, SMAD2, IL9, CRLF2, INPP4A, LTBR, SDF2, CD53, CCR9, ELN, SPP1, NKX2-1, FCGR2A, EPHX1, FSD1L, CCL15, MBL3P, SLC52A1,
CCL3, IL17RB, IFNL1, DEXI, C5AR1, FOXO3, CD68, CD28, MIP, SART3, ATXN2, CSTA, CTSG, PTPN6, PRF1, GFRA4, SOX5, CRISPLD2, KIF3A, HSPA1L, ACP1, OPN3, CYP2C19, ARMH1, IGSF1,
MAPK8, ADAMTS9, MIR499A, OAS1, NGF, TNFRSF4, S100A9, LTB4R, VIP, NSUN5, CRIP1, GSDMB, GSTM2, MCAM, CXCL5, TIPE2, FBXO8, SCGB1A1, CLEC11A, PDGFB, CYP4F3, DEFB1, SLC45A2, FBXL7, ANG,
TAC1, CD247, EGR1, ITGB6, CDKN1C, SERPINB6, BCL2L1, HSPA12B, TGFB2, ELANE, TMTC2, SELE, NLRP3, PCLAF, GIMAP4, MAP2K7, PSORS1C1, PTGDR2, TLR2, SPATA13-AS1, PRORP, LAMA5, APC, PCNA, IGHG3,
IGFBP3, BATF, PWAR1, EBP, MYDGF, TIMELESS, HNRNPU, COPD, CSF2, IL18RAP, MYH11, PLF, NEDD4L, NOS2, ATG5, ZMIZ1, CDIP1, RIPK2, UGT1A1, DNER, LPP, OPRL1, CHAT, PEPD, IL33R,
CDH1, SLC6A4, PM20D1, FADS2, RPE65, ALOX15, ADRA2B, CDKAL1, PRMT3, IL12B, H4C9, PTGS2, HIF1A, SORBS1, IL16, VAV3, TACR1, CRYZ, ALLC, H4C4, GRAP2, ACAD8, RAD51B, CXCL11, TXN2,
TIMP1, TAS2R10, ITPR1, CARM1, F10, SOAT1, CLDN7, SLC27A5, HERC2, EGFR, MS4A2, RYR2, HCCS, IL6ST, TSLP, PGAP3, APOA1, LGALS9, DPP6, HLA-DRA, VDR, MTOR, AOAH, NAT2, CYP27B1,
IL9R, SOCS3, IL25, NAT1, PITPNC1, HRH4, SERPINB3, UBE2QL1, PSMD3, NEUROD1, CPA3, CD38, LTB, RBMS3, KIT, LBR, MAS1, SPINK5, C3, CRIM1, SCGB3A2, RNU1-1, TAGLN, IL4, MIR3162,
PDGFRA, IL17F, PROC, GZMB, CCR7, GSPT1, KNG1, SERPINF2, RIMS2, GSTK1, HPX, ALPL, RASA1, CTSK, ALOX5AP, PDE7A, FGA, CD33, ODC1, SSTR4, NUP62, TAB1, PARP9, NR4A3, XCL1,
UVRAG, C5, FOSB, GSTT1, ALDH2, TRAF6, NOL3, FSTL1, EDN1, TUFM, ADORA1, CTSD, DNMT1, RASGRP4, IL27, COX4I2, TALDO1, FSD1, DTL, PRH2, DOCK8, F3, POLDIP2, RAG1, CYSLTR1,
HSPB2, KHDRBS1, LGALS1, PRMT2, CCL5, TRAC, PTGIR, CTNNA1, IL19, MS4A3, KIDINS220, INSIG2, NTF4, NOS3, HRH1, MIR155, BACH2, ROS1, AIFM1, DPP10, TJP1, IGES, PLA2G10, RGS5, LTA4H,
SELENOS, DDIT3, CKAP4, GTF2H5, ZPBP2, AP2A2, PCDH1, WDTC1, MMP2, ITGA4, DENND1B, NRG1, TET1, TBPL1, VEGFA, GRM1, AGA, SFTPA1, GABPA, IL1R1, ATF6, XRCC1, PGM3, IL17D, OPRK1,
NSFL1C, HSD11B2, CAT, RPSA, RASGRF1, YWHAZ, NEK9, ANXA1, CSMD1, PDE11A, C3AR1, CCL13, ADAMTS14, HSPB1, PTGES, AXL, PHF19, ANXA6, PDGFA, NPS, SLC33A1, SERPINE2, FAS, CCR1, SERPING1,
LGALS3BP, MROH7-TTC4, GGTLC4P, POU2F1, CTSS, ANXA2, IL2RB, MUC5AC, CYP3A7, IL23R, KLRB1, GPRC5C, SQSTM1, LINC01425, AGT, VTN, STAT5A, IL10, TBXA2R, SERBP1, EEF1A2, CXCL10, CCL22, TRG, TACR2,
PDGFRB, CCL19, CHRM2, DAP3, MUC22, ATP5F1A, CCL20, MAPK1, AOC1, WNT1, ADA, GHRL, IPO13, IFNL3, ZBTB16, ACMSD, IFIH1, UBASH3B, ANP32B, IL18, ALOX15B, PTBP1, CAV1, NFKB1, EIF4E,
RPLP0, ATG7, COL11A2, PEBP1, PAFAH1B1, ABTB3, EFHC1, ACE, RETNLB, HCG17, HHIP, PTGS1, MFGE8, NFE2L2, STARD3, SERPINB2, NR1I2, GPR42, LNPEP, TRPV4, ERCC2, IKZF4, AANAT, TLR9, SH2B1,
CHI3L1, ALDH7A1, PLA2G4A, S100A1, HDAC9, CDHR3, GRID1, F13A1, TLE4, NOD1, MRI1, RAB1A, UBE3C, JAK3, ORM1, PPARGC1B, PDIA3, ATM, RORA, CDSN, BAX, MMP9, JUND, ARG2, JAG1,
CCL21, HMOX1, IL17A, CHIA, COL1A1, BDKRB2, ADRB2, PPARA, TRAF2, CKLF, CTTN, GC, CAMP, MIR146A, S100B, HLA-DPB1, H4C11, FRMD6, STAT3, RAN, DLL1, PRG2, MROH7, MSD, SCD,
AGR2, GRK2, H4C8, PTPN7, TAC4, AHSA1, HLA-DRB1, EDNRB, FABP4, RRBP1, GLRX, NPY, GSTM1, TPT1, MC4R, TGFB1, NOD2, LOC102724197, PTGER4, ABO, IGHE, ITGAM, DCLK3, GCLC, INPP5D,
TIPARP, H4C5, NOS1, ARHGEF5, LRBA, CD1D, ALMS1, CD55, IL5, TLR10, LRP2BP, LANCL1, MYOM2, LINC01387, TFF2, LIPA, FBRS, ADCYAP1R1, ARHGEF2, GSTP1, P2RX7, IL18R1, ARHGAP31, HPGDS, DDX39B,
F2RL1, ZC3HAV1, MTHFR, CRHR1, FOXP3, ZNF841, HLA-DQA1, HAS2, SYNPO2, FCRL3, SYT1, MARK2, SLC18A3, CIB2, IL13RA2, HCG18, MT-CO1, MUC1, CEP68, TH2LCRR, FLVCR2, PGD, SLCO6A1, LIF, MUC5B,
ACVR1, CCL2, EPHB2, CYP3A4, CCR3, HEXB, IRAK3, IRF3, CD200, MIR221, EIF2AK2, SLC16A7, SPAG11A, NOP2, ESR2, IL15, AIMP2, TAPBP, RAPSN, GNPDA2, ADRA1B, RBM45, WDHD1, IL7R, GNE,
IL5RA, IRGM, LELP1, SLC11A1, DAG1, RAB5A, IL12A-AS1, OXTR, CXCL14, PNO1, SERPINE1, GGTLC3, HCG23, GABRQ, CASP9, CCL18, LYNX1, KRT19, IFNB1, PPIG, TLR7, ATP6V1G2-DDX39B, RGS2, AIM2, ADAM33,
S1PR1, CDH17, PBX2, H4C15, GHRH, PC, ZNF618, PIK3CA, CASP8, TNFSF13B, ZBTB10, TNFRSF1B, FAM13A, ADH5, ANO1, MIR483, PCDHA@, FOS, RNF111, MMP7, TSBP1, CCR6, CRB1, GSTO2, ITLN1,
MAML3, IFNG, IL17RA, GAPDH, RHOA, TRGC1, FLAD1, CCL8, CD14, ITSN2, MUC2, F2R, TPI1, PGR-AS1, MT-CO2, STAT2, CD276, YY1, MMP10, MBL2, IL21, MAP2K3, STAT1, H19, SMARCA4,
CX3CR1, IL11, MZF1, HLA-G, NOTCH1, TXNIP, PIN1, RARA, ELP1, FLNC, PTEN, TLR6, MPO, DCAF4, TMPRSS11D, CYP3A5, PDCD4, CALM3, CMA1, CCHCR1, DBNL, IGAN1, IL1RN, MIR203A, UGT1A3,
LINC01934, ZNF71, ATPAF1, PTCH1, LINC00299, FCGR3A, ABCA1, RETN, MIR19A, HLA-DOA, TYRO3, ITGB2, FPR2, XKR6, CD69, CCR8, GGTLC1, H4C1, ENPP1, H4C12, LEP, TNC, DKK1, RAB27A, CHRM1,
RUNX3, CD34, ENTPD8, MIR145, TNFSF13, CTNND1, CRYBG1, IL23A, TLR1, AQP4, MIF, ARG1, CHEK1, IL31, SLC22A5, DDX1, LRPPRC, KITLG, THBS1, LACC1, WNT7A, BMPR1B, H4C14, HLA-DPA1, TLR5,
HLA-B, CASP10, MMP8, GRK5, DCTN4, TAC3, AAA1, F7, ACKR1, SPEN, MARCKS, CDKN1A, FHL2, ACHE, SLC12A2, TLR4, ZFPM1, FGF2, LTC4S, JMJD1C, CFTR, CETN1, CCL3L1, PTPN11, PTGER2,
XDH, FCGR2C, SPRR2B, HTR4, CCL26, COL3A1, PPP1R12B, CALCA, TNF, CFL1, ADAMTS1, S100A12, SIGLEC14, TGFBI, CPA4, GPRC5D, TGFBR2, KLK11, UTS2, PRPF19, LY96, KAT5, ARHGEF28, FUCA1, FUCA2,
SFTPC, ENTPD1, SERPINA3, PPBP, COL6A5, SCGB1C2, H4C16, SERPINB4, SOCS1, RAF1, BIRC5, CHRNA3, RAD50, HDAC1, MKKS, TUSC3, SRP9, SMN1, BST1, SERPINA1, ITGAX, PAMR1, ANKEF1, GTF2H1, EBNA1BP2,
ALOX12, IFNL2, PIK3CB, TLN1, MIR140, SFSWAP, SLC22A2, SPATS2L, RBP7, CRP, ERN2, ETS2, CAP1, PPIA, THBD, TLR8, CBLIF, CTAA1, GRP, NTF3, MIR148B, PEX14, VCAN, DUSP1, MIR152,
TYRP1, PRKG1, EPHA5, CARINH, SFTPB, CXCR2, AURKB, NPPA, GLCCI1, KRT20, GPR65, KDR, SLPI, RAB40B, BRD2, HSPB3, PUS10, ANGPT1, ATG16L1, CD160, EFNA1, TGFBR1, TARP, XIAP, PLA2G7,
TGFA, TSFM, CHRNA2, ADCY2, TBXAS1, ADAMTS12, LPAR2, NQO1, GLP1R, MMRN1, MIR98, GSTA1, MED24, MUC19, ERBB4, LOC102723996, MIR21, GIMAP5, RELA, H4C13, TRPV1, SULT1A3, AGTR2, HAS2-AS1, CD40,
FN1, AKAP13, CXCR3, RGS7BP, CTNNAL1, CTNNBL1, H4C3, MROH3P, HAVCR1, PMCH, AGTR1, MIR3681HG, VPS13D, NUFIP2, FLG, MIR146B, ARSA, PECAM1, NOX4, ZFP36, CLEC16A, TNFSF15, IKZF3, MMP19, TNFRSF13B,
BBS4, LDLR, APOBR, PLA2G6, CALM2, LEPR, BIRC3, MIR223, ITGB7, CEL, RABEPK, OBSCN, STAT5B, LAT, SLC39A1, CRH, ORMDL1, STIP1, TRPA1, TIMD4, CYP2E1, IRF1, SLC22A1, CYBA, SPAG11B,
HMGB1, AFA1, ADAM8, TFDP2, IFNA13, NFKB2, SOD3, KLK1, CD2, HLA-DQB1, CXCR6, LOC105369230, BLTP1, SMAD7, TPSAB1, WDR36, CD19, NFIA, NOTCH4, SELL, WG, HSPA4, SOD2, PHF11, IL4R,
ADORA2A, AHR, GATA2, ITK, ATF3, CLCA1, TNFAIP3, INHA, HNMT, MADD, TENM3, KCNS3, LTA, CHIT1, PPARG, AGXT, COX8A, TNS1, CXCL1, CCL1, KCNIP4, PLB1, ADM, CREBBP, BRS3,
IL6, CCL7, FBLN1, DECR1, FCGR3B, PSIP1, SNRNP70, LGALS3, CCN2, CLOCK, AKR1B1, FKBP4, RACK1, CARD10, IL32, S100A8, DNASE1L3, ABCC4, NAA25, TSC22D3, HLA-DRB5, MEFV, CR1, AR, UBQLN4,
CLDN1, KAT2B, FYN, NDFIP1, COL4A5, PIK3CG, SLC5A7, IL1B, EGF, PTPRE, IL6R, TAM, IRAK4, GATA3, SELP, IL22, CYP2J2, MYB, P2RY12, HLX, CPOX, FCGRT, PRKDC, FLT3LG, CYBB,
HNF1A, MST1, SLC30A8, C4A, SLC3A2, CEBPA, ITGB3, SIGIRR, SFTPD, CSF1R, NR3C1, PSMB6, TMEM219, CD80, PTGER3, MUC7, SLC26A9, TGFBR3, IRF7, TNFSF10, CCR2, ITGAL, RUNX1, PNOC, ACTA1,
CD44, CD86, CDKN1B, PTPA, PRRT2, MUSK, CEP43, IGHG1, APOE, MIR192, SLC30A1, MUC15, AGER, IL21R, NR0B2, MBP, ACTB, RCC1, BCL2, LTB4R2, IL17C, ESR1, SMPD1, SLC2A10, SRRM2,
OAS2, RFC2, DEFA1, MYD88, A2M, GSN, CALM1, IL1RAPL1, PYHIN1, ETS1, TNIP1, IGHG2, IRF4, FCER1A, AREG, LIFR, CRYGEP, FADS1, CYP1A2, RNASE3, CD48, EBI3, PLA2G2A, SP1, CXCL12,
FLT1, TBCD, MAPK9, ABCD1, FKBP5, TP53, FOSL1, JUN, HDAC6, PDE4D, MCC, TPSD1, EPX, AHNAK, IL33, CCL11, TIMP3, CX3CL1, DNTT, WFDC1, STAT4, SCGB1C1, ADRA1A, CSF2RB, FTO,
ADAM12, CCR4, TMED1, MS4A1, SCARB2, CYP24A1, ANK1, ANO3, RNASE2, MET, ING1, CYP2R1, PTTG1IP, IL13, GALNT17, PTPRD, CRYGC, DCN, NPSR1, FCER2, PIP5K1B, MMP12, POSTN, ERBB2, ACKR3,
EHF, CDK2, PRSS35, H4C2, FCER1G, ODAD3, ELF5, SEMA4A, MAPK14, PDE4B, PLEK, FASLG, OGG1, BMPR2, GCLM, TGM2, PIK3CD, AICDA, SLC6A15, GGT1, TAS2R14, GLT1D1, GGTLC5P, IL2RA, PTGDR,
IL7, CRK, AKAP6, FEV, PI3, KLKB1, PRMT5, JAKMIP1, ORMDL2, BDKRB1, ITGB4
